# Anterior Circulation Brain Infarction

Organism: Homo sapiens
Source: DisGeNET, curated associations
Class: Disease or Syndrome

Associated genes (5):
- CYBB (cytochrome b-245 beta chain): score 0.30; CTD; 1 papers
- FGF2 (fibroblast growth factor 2): score 0.30; CTD; 1 papers
- GPR17 (G protein-coupled receptor 17): score 0.30; CTD; 1 papers
- PLAT (plasminogen activator, tissue type): score 0.30; CTD; 1 papers
- SIRT1 (sirtuin 1): score 0.30; CTD; 1 papers

UMLS: C0751952
